Organism: Xenopus tropicalis
Source: Gene Ontology annotations
Aspect: cellular component
Evidence codes: IBA biological aspect of ancestor; IEA electronic annotation; ISS sequence or structural similarity

Genes annotated directly (4):
- cnih4 (cornichon family member 4): located in, ISS; IEA
- yif1b (Yip1 interacting factor homolog B, membrane trafficking protein): located in, ISS | is active in, IBA
- cplx3 (complexin 3): located in, IEA | is active in, IBA
- lman1 (lectin, mannose binding 1): located in, IEA | is active in, IBA

Genes annotated directly: located in, IEA (7):
- gbf1 (golgi brefeldin A resistant guanine nucleotide exchange factor 1)
- LOC101732252 (serine/threonine-protein kinase 17A)
- mppe1 (metallophosphoesterase 1)
- tmem203 (transmembrane protein 203)
- trappc12 (trafficking protein particle complex subunit 12)
- trappc2 (trafficking protein particle complex subunit 2)
- vma22 (vacuolar ATPase assembly factor VMA22)

Genes annotated directly: is active in, IBA (22):
lman2, surf4, golgb1, mgat4b, surf4.2, mgat4d, copg1, nucb1, tmed4, erp44, gp25l, tmed9, tmed1, lman2l, nucb2, lrpap1, tmed2, tmed10, tmed7, tmed5, tmed10l, copg2

Further genes annotated to more specific terms (15):
- vma21 (VMA21, vacuolar ATPase assembly factor)
- sting1 (stimulator of interferon response cGAMP interactor 1)
- vmp1 (vacuole membrane protein 1)
- sec22b (SEC22 homolog B, vesicle trafficking protein)
- plpp3 (phospholipid phosphatase 3)
- whamm (WAS protein homolog associated with actin, golgi membranes and microtubules)
- stx5 (syntaxin 5)
- kdelr2 (KDEL endoplasmic reticulum protein retention receptor 2)
- ergic2 (ERGIC and golgi 2)
- ergic3 (ERGIC and golgi 3)
- ergic1
- lamp5 (lysosomal associated membrane protein family member 5)
- tm6sf2 (transmembrane 6 superfamily member 2)
- LOC101735206 (uncharacterized LOC101735206)
- trappc5 (trafficking protein particle complex subunit 5)

GO term: endoplasmic reticulum-Golgi intermediate compartment
A complex system of membrane-bounded compartments located between endoplasmic reticulum (ER) and the Golgi complex, with a distinctive membrane protein composition; involved in ER-to-Golgi and Golgi-to-ER transport.
Identifier: GO:0005793
Synonyms: EGTC; endoplasmic reticulum-Golgi transport container; ER-Golgi intermediate compartment; ER-Golgi transport container; ERGIC; pre-Golgi intermediate compartment
Parent terms: is a intracellular membrane-bounded organelle; part of cytoplasm
Child terms with annotated genes: endoplasmic reticulum-Golgi intermediate compartment membrane (23); TRAPPI protein complex (1)
